# mmu-miR-668-5p

Organism: Mus musculus
Source: DIANA-TarBase v9

Targets supported by HITS-CLIP (2):
Dsp, Tln1
